Organism: Rattus norvegicus
Source: miEAA, MNDR precursor

microRNAs (1):
rno-mir-30a

microRNA set: Hypoxic cardiomyocyte injury
